Organism: Mus musculus (genes given as human orthologs)
Source: Harmonizome dataset MPO Gene-Phenotype Associations
Set type: phenotype
Association: gene-phenotype associations from phenotyping studies of knockout mice
Measurement: association by various assays depending on phenotype

Genes (30):
ATG16L1, B3GNT2, BPIFA1, CASP12, CD300LF, CD44, CLEC6A, DRD2, DUSP1, GFI1, GNAI2, GRN, MAP4K1, MAPKAPK2, MBTPS1, MEFV, MMP7, MUC2, NLRP3, NLRX1, NOD2, PCSK1, PIK3CG, PINK1, SERPINB1,
SOCS2, SSTR4, TAX1BP1, TIPE2, ZC3H12A

Set: increased interleukin-1 beta secretion
increase in the production or release of an interleukin-1 subtype that is synthesized as an inactive membrane-bound pro-protein on monocytes, macrophages and other cells; proteolytic processing of the precursor form by caspase 1 results in release of the active form of interleukin-1beta from the membrane (Mammalian Phenotype Ontology, MP_0008657)
Link: http://www.informatics.jax.org/searches/Phat.cgi?id=MP:0008657
